# SRP68

Organism: Homo sapiens
Source: Enrichr library huMAP
Set type: proteins that physically interact with the named protein or belong to its complex
Resource: http://proteincomplexes.org/

Genes (29):
- PES1 (pescadillo ribosomal biogenesis factor 1)
- CHERP (calcium homeostasis endoplasmic reticulum protein)
- RSL1D1 (ribosomal L1 domain containing 1)
- RPS5 (ribosomal protein S5)
- GNL3 (G protein nucleolar 3)
- MYBBP1A (MYB binding protein 1a)
- DDX24 (DEAD-box helicase 24)
- DHX30 (DExH-box helicase 30)
- GZF1 (GDNF inducible zinc finger protein 1)
- GLYR1 (glyoxylate reductase 1 homolog)
- TSR1 (TSR1 ribosome maturation factor)
- SF3B2 (splicing factor 3b subunit 2)
- GTPBP4 (GTP binding protein 4)
- PRDM15 (PR/SET domain 15)
- RPS24 (ribosomal protein S24)
- CCDC137 (coiled-coil domain containing 137)
- NOP56 (NOP56 ribonucleoprotein)
- DDX18 (DEAD-box helicase 18)
- KRI1 (KRI1 homolog)
- NOP16 (NOP16 nucleolar protein)
- SRP72 (signal recognition particle 72)
- IMP4 (IMP U3 small nucleolar ribonucleoprotein 4)
- RPL7L1 (ribosomal protein L7 like 1)
- LYAR (Ly1 antibody reactive)
- RRP12 (ribosomal RNA processing 12 homolog)
- RPL17 (ribosomal protein L17)
- STAU1 (staufen double-stranded RNA binding protein 1)
- FTSJ3 (FtsJ RNA 2'-O-methyltransferase 3)
- YBX3 (Y-box binding protein 3)
